Phenotype: thin, incomplete primary cell septum
Species: Schizosaccharomyces pombe
Database: PomBase single-locus phenotype annotations
Description: A cell phenotype observed in the vegetative growth phase of the life cycle in which a cell forms a primary septum that is thinner than normal and does not extend over the entire cell division site.
Identifier: FYPO:0005871
Synonyms: incomplete primary cell septum with decreased thickness; incomplete primary cell septum with reduced thickness; thin, discontinuous primary septum; thin, incomplete primary cell septum during vegetative growth; thin, incomplete primary septum
Parent terms: is a decreased primary cell septum thickness; is a incomplete septum

Genes whose perturbation gives this phenotype (2):
- bgs1 (primary septum and spore wall linear 1,3-beta-glucan synthase catalytic subunit Bgs1): cps1-191 (unknown, Not assayed or wild type, microscopy) PMID:26132084
- sbg1 (actinomyosin ring linker protein Sbg1): sbg1+ (wild_type, Knockdown, microscopy) PMID:27898700
